# abolished protein localization to chromatin at stalled replication fork

Organism: Schizosaccharomyces pombe
Source: PomBase single-locus phenotype annotations

A cell phenotype observed in the vegetative growth phase of the life cycle in which the localization of a protein to chromatin at stalled replication forks is abolished.

Genes whose perturbation gives this phenotype (1):
- rad9 (checkpoint clamp complex protein Rad9): rad9delta (deletion, Chromatin immunoprecipitation experiment) PMID:21945095

Identifier: FYPO:0005235
Synonyms: abolished protein localisation to chromatin at stalled replication fork during vegetative growth; protein localization to chromatin at stalled replication fork during vegetative growth abolished
Parent terms: is a abnormal protein localization to chromatin during vegetative growth
